Organism: Homo sapiens
Source: Enrichr library huMAP
Set type: proteins that physically interact with the named protein or belong to its complex
Resource: http://proteincomplexes.org/

Genes (9):
- CDC26 (cell division cycle 26)
- CDC27 (cell division cycle 27)
- CDC16 (cell division cycle 16)
- ANAPC5 (anaphase promoting complex subunit 5)
- GNPTG (N-acetylglucosamine-1-phosphate transferase subunit gamma)
- FBXO5 (F-box protein 5)
- ANAPC1 (anaphase promoting complex subunit 1)
- FZR1 (fizzy and cell division cycle 20 related 1)
- ANAPC15 (anaphase promoting complex subunit 15)

Gene list: ANAPC10
